Curated Gene Ontology annotations of one organism
Evidence codes: ISS sequence or structural similarity

periplasmic space (cellular component, GO:0042597)
- tolB (Protein TolB homolog): located in, ISS

transaldolase activity (molecular function, GO:0004801)
- tal (Transaldolase): enables, ISS

Organism: Candidatus Protochlamydia amoebophila UWE25
